MED26 (mediator complex subunit 26) (part 3 of 3)
Homo sapiens, TFLink, small- and large-scale evidence

Targets, continued:
RBM39, RBM4, RBM42, RBM43, RBM45, RBM47, RBM48, RBM4B, RBM5, RBM6, RBM7, RBM8A, RBMS1, RBMX, RBMX2, RBMXL1, RBP1, RBP5, RBPMS, RBSN, RBX1, RC3H1, RC3H2, RCBTB1, RCBTB2,
RCC1, RCC1L, RCC2, RCCD1, RCE1, RCHY1, RCL1, RCN1, RCN2, RCOR1, RDH10, RDH11, RDH13, RDH14, RDX, RECQL, RECQL4, RECQL5, REEP3, REEP4, REL, RELA, RELCH, RELL1, RELL2,
RELT, REM2, REPS1, RER1, RERE, RERG, RESF1, REST, RETREG1, RETSAT, REV1, REV3L, REX1BD, REXO1, REXO2, REXO4, REXO5, RFC1, RFC2, RFC3, RFC5, RFESD, RFFL, RFK, RFLNA,
RFNG, RFPL2, RFT1, RFWD3, RFX1, RFX2, RFX3, RFX5, RFX7, RFXANK, RFXAP, RGCC, RGL1, RGL2, RGP1, RGS10, RGS12, RGS16, RGS17, RGS19, RGS2, RGS22, RGS3, RGS5, RGS6,
RGS7, RGS9BP, RHBDD1, RHBDD3, RHBDF1, RHBDF2, RHBDL3, RHCE, RHEBL1, RHNO1, RHOB, RHOBTB1, RHOBTB3, RHOC, RHOF, RHOG, RHOQ, RHOT1, RHOT2, RHPN1, RHPN2, RIBC1, RIC1, RIC8A, RIC8B,
RICTOR, RIDA, RIF1, RIGI, RILPL1, RILPL2, RIMKLA, RIMOC1, RIMS1, RIMS2, RIN3, RING1, RINT1, RIOK1, RIOK2, RIOX1, RIOX2, RIPK2, RIT1, RITA1, RLF, RLIM, RMC1, RMDN1, RMI1,
RMI2, RMND1, RMND5B, RMP64, RNASE4, RNASEH1, RNASEH2A, RNASEH2B, RNASEH2C, RNASEK, RNASEK-C17orf49, RNASEL, RND1, RND3, RNF103, RNF11, RNF111, RNF113A, RNF114, RNF115, RNF121, RNF123, RNF126, RNF13, RNF130,
RNF135, RNF138, RNF139, RNF141, RNF146, RNF149, RNF151, RNF152, RNF157, RNF166, RNF167, RNF168, RNF169, RNF170, RNF180, RNF181, RNF182, RNF185, RNF187, RNF19A, RNF19B, RNF2, RNF20, RNF208, RNF213,
RNF214, RNF215, RNF216, RNF217, RNF225, RNF227, RNF24, RNF25, RNF26, RNF34, RNF38, RNF41, RNF5, RNF6, RNF7, RNF8, RNFT1, RNFT2, RNGTT, RNMT, RNPC3, RNPEPL1, RNPS1, ROBO4, ROCK1,
ROCK2, ROMO1, ROPN1L, ROR2, RORA, RORB, RP2, RP9, RPA1, RPA2, RPA3, RPAIN, RPAP1, RPAP2, RPAP3, RPE, RPF1, RPF2, RPGR, RPGRIP1L, RPIA, RPL10A, RPL10L, RPL11, RPL12,
RPL13, RPL13A, RPL14, RPL15, RPL17, RPL17-C18orf32, RPL18, RPL18A, RPL19, RPL21, RPL22L1, RPL23, RPL23A, RPL24, RPL26, RPL26L1, RPL27, RPL27A, RPL28, RPL29, RPL3, RPL30, RPL31, RPL32, RPL34,
RPL35, RPL35A, RPL36, RPL36A, RPL36A-HNRNPH2, RPL36AL, RPL37, RPL37A, RPL38, RPL39, RPL3L, RPL41, RPL5, RPL6, RPL7, RPL7A, RPL7L1, RPL8, RPL9, RPLP0, RPLP1, RPLP2, RPN1, RPP14, RPP25L,
RPP30, RPP38, RPP40, RPRD1A, RPRD1B, RPRD2, RPS10, RPS10-NUDT3, RPS11, RPS12, RPS13, RPS14, RPS15, RPS15A, RPS16, RPS19, RPS19BP1, RPS2, RPS20, RPS21, RPS23, RPS24, RPS25, RPS27, RPS27A,
RPS27L, RPS28, RPS29, RPS3, RPS3A, RPS4X, RPS5, RPS6, RPS6KA1, RPS6KA4, RPS6KB1, RPS6KB2, RPS6KC1, RPS7, RPS8, RPS9, RPSA, RPTOR, RPUSD1, RPUSD2, RPUSD3, RPUSD4, RRAGA, RRAGB, RRAGC,
RRAGD, RRAS, RRBP1, RREB1, RRM1, RRM2, RRM2B, RRP1, RRP12, RRP15, RRP1B, RRP36, RRP7A, RRP8, RRP9, RRS1, RSAD1, RSAD2, RSBN1, RSBN1L, RSF1, RSL1D1, RSL24D1, RSPH14, RSPH3,
RSPH4A, RSPH6A, RSPO4, RSPRY1, RSRC2, RSRP1, RSU1, RTCA, RTCB, RTEL1, RTEL1-TNFRSF6B, RTF2, RTKN2, RTL10, RTL5, RTL6, RTL8A, RTN1, RTN2, RTN3, RTN4IP1, RTN4R, RTRAF, RTTN, RUBCN,
RUFY1, RUFY2, RUNDC1, RUNX1, RUNX3, RUSC1, RUSC2, RUVBL2, RWDD1, RWDD2A, RWDD2B, RWDD3, RWDD4, RXRA, RXYLT1, RYBP, RYK, RYR2, S100A1, S100A10, S100A11, S100A13, S100A2, S100A6, S1PR3,
S1PR5, SAAL1, SAC3D1, SACK1D, SACK1G, SACS, SAE1, SAFB, SAFB2, SALL1, SAMD10, SAMD11, SAMD12, SAMD13, SAMD3, SAMD4A, SAMD4B, SAMD5, SAMHD1, SAMM50, SAMTOR, SANBR, SAP130, SAP18, SAP30,
SAP30BP, SAP30L, SAPCD2, SAR1A, SAR1B, SARAF, SARNP, SARS1, SARS2, SART1, SART3, SASS6, SAT1, SATB2, SATL1, SAV1, SAXO1, SAXO2, SAXO6, SAYSD1, SBF1, SBF2, SBK3, SBNO1, SBNO2,
SC5D, SCAF1, SCAF11, SCAF4, SCAF8, SCAMP1, SCAMP2, SCAMP4, SCAMP5, SCAPER, SCARA3, SCARB1, SCARF2, SCCPDH, SCD, SCD5, SCFD1, SCFD2, SCGB2B2, SCLT1, SCLY, SCMH1, SCML2, SCN5A, SCN8A,
SCN9A, SCNM1, SCO2, SCOC, SCP2, SCPEP1, SCRN2, SCRN3, SCRT1, SCX, SCYL2, SCYL3, SDAD1, SDC1, SDC3, SDC4, SDCBP, SDE2, SDF2, SDF2L1, SDF4, SDHA, SDHAF1, SDHAF2, SDHAF4,
SDHC, SDHD, SDK1, SDK2, SDR39U1, SDR42E1, SDSL, SEC11A, SEC13, SEC14L1, SEC14L2, SEC16A, SEC22A, SEC22B, SEC22C, SEC23B, SEC23IP, SEC24A, SEC24B, SEC24C, SEC31A, SEC61A1, SEC61A2, SEC61B, SEC61G,
SEC62, SEC63, SECISBP2, SECISBP2L, SEH1L, SEL1L, SELENOF, SELENOH, SELENOK, SELENON, SELENOO, SELENOS, SELENOT, SELENOW, SEM1, SEMA3C, SEMA3F, SEMA6A, SEMA7A, SENP1, SENP3, SENP3-EIF4A1, SENP5, SENP6, SENP7,
SEPHS1, SEPSECS, SEPTIN10, SEPTIN11, SEPTIN2, SEPTIN6, SEPTIN7, SERAC1, SERBP1, SERGEF, SERINC1, SERINC3, SERINC4, SERINC5, SERP1, SERPINB1, SERPINE1, SERPINE2, SERPINH1, SERPINI1, SERTAD1, SERTAD2, SERTAD3, SERTAD4, SESN1,
SESN2, SETBP1, SETD1A, SETD1B, SETD2, SETD3, SETD4, SETD5, SETD6, SETD7, SETD9, SETDB1, SETDB2, SETMAR, SETX, SEZ6L2, SF1, SF3A1, SF3A2, SF3B1, SF3B2, SF3B3, SF3B4, SF3B5, SF3B6,
SFI1, SFMBT1, SFMBT2, SFN, SFPQ, SFR1, SFRP1, SFSWAP, SFT2D1, SFT2D2, SFT2D3, SFTPA1, SFTPC, SFXN1, SFXN2, SFXN3, SFXN4, SGCB, SGCE, SGF29, SGK1, SGK3, SGMS1, SGMS2, SGO1,
SGO2, SGPL1, SGPP1, SGSH, SGSM1, SGSM2, SGSM3, SGTA, SGTB, SH2B1, SH2B3, SH2D5, SH2D6, SH2D7, SH3BGR, SH3BGRL2, SH3BP1, SH3BP4, SH3BP5L, SH3D19, SH3GL1, SH3GL2, SH3GLB1, SH3PXD2B, SH3RF1,
SH3RF2, SH3RF3, SH3TC2, SHANK1, SHB, SHC1, SHC3, SHC4, SHF, SHISA2, SHISA5, SHKBP1, SHLD1, SHLD3, SHMT1, SHOC2, SHPK, SHPRH, SHROOM1, SIAE, SIAH2, SIGMAR1, SIK2, SIK3, SIKE1,
SIL1, SIN3A, SIN3B, SIPA1, SIPA1L1, SIPA1L3, SIRAL1, SIRT1, SIRT2, SIRT3, SIRT4, SIRT5, SIRT6, SIVA1, SIX2, SIX4, SIX5, SKA1, SKA2, SKA3, SKI, SKIC3, SKIC8, SKIDA1, SKIL,
SKP1, SKP2, SLAIN2, SLBP, SLC10A3, SLC10A7, SLC11A2, SLC12A1, SLC12A2, SLC12A4, SLC12A5, SLC12A6, SLC15A3, SLC15A4, SLC16A10, SLC16A13, SLC16A2, SLC16A6, SLC16A7, SLC17A5, SLC17A7, SLC18A3, SLC18B1, SLC19A1, SLC19A2,
SLC19A3, SLC1A1, SLC1A5, SLC20A1, SLC20A2, SLC22A15, SLC22A4, SLC22A5, SLC23A2, SLC24A1, SLC25A1, SLC25A10, SLC25A11, SLC25A12, SLC25A13, SLC25A15, SLC25A16, SLC25A17, SLC25A19, SLC25A22, SLC25A25, SLC25A26, SLC25A28, SLC25A29, SLC25A3,
SLC25A30, SLC25A32, SLC25A33, SLC25A35, SLC25A36, SLC25A37, SLC25A38, SLC25A39, SLC25A4, SLC25A40, SLC25A44, SLC25A45, SLC25A46, SLC25A48, SLC25A5, SLC25A51, SLC25A53, SLC26A11, SLC26A2, SLC26A6, SLC27A4, SLC27A6, SLC29A2, SLC29A3, SLC2A1,
SLC2A10, SLC2A13, SLC2A2, SLC2A3, SLC2A6, SLC2A8, SLC30A1, SLC30A4, SLC30A6, SLC30A7, SLC30A9, SLC31A1, SLC31A2, SLC33A1, SLC33A2, SLC35A2, SLC35A4, SLC35A5, SLC35B2, SLC35B3, SLC35B4, SLC35C1, SLC35D1, SLC35D4, SLC35E1,
SLC35E3, SLC35E4, SLC35F3, SLC35F5, SLC35F6, SLC35G1, SLC35G2, SLC35G6, SLC35H1, SLC36A4, SLC37A2, SLC38A1, SLC38A10, SLC38A11, SLC38A12, SLC38A2, SLC38A6, SLC39A10, SLC39A11, SLC39A13, SLC39A14, SLC39A3, SLC39A6, SLC39A8, SLC39A9,
SLC3A2, SLC41A1, SLC41A2, SLC43A1, SLC43A3, SLC44A1, SLC44A2, SLC44A3, SLC46A3, SLC48A1, SLC49A4, SLC4A11, SLC4A1AP, SLC4A4, SLC4A7, SLC50A1, SLC5A3, SLC60A1, SLC60A2, SLC66A1, SLC66A2, SLC66A3, SLC67A2, SLC68A1, SLC6A11,
SLC6A17, SLC6A6, SLC6A8, SLC71A1, SLC75A1, SLC7A1, SLC7A10, SLC7A2, SLC7A5, SLC7A6, SLC7A6OS, SLC7A7, SLC8A3, SLC8B1, SLC9A1, SLC9A2, SLC9A5, SLC9A7, SLC9A8, SLC9B1, SLC9D1, SLCO3A1, SLCO4A1, SLCO4C1, SLF1,
SLF2, SLFN11, SLFN12, SLFN13, SLFN5, SLIRP, SLIRP-OT1, SLIT2, SLK, SLPI, SLTM, SLU7, SLX4, SLX4IP, SLX9, SMAD2, SMAD5, SMAD6, SMAD7, SMAD9, SMAP1, SMARCA4, SMARCA5, SMARCAD1, SMARCAL1,
SMARCC1, SMARCC2, SMARCD1, SMARCD2, SMARCE1, SMC1A, SMC2, SMC3, SMC4, SMC5, SMCHD1, SMCO4, SMCR8, SMDT1, SMG1, SMG5, SMG6, SMG7, SMG9, SMIM12, SMIM13, SMIM14, SMIM15, SMIM19, SMIM26,
SMIM29, SMIM30, SMIM8, SMNDC1, SMPD1, SMPD2, SMS, SMTN, SMU1, SMUG1, SMURF1, SMURF2, SMYD2, SMYD3, SMYD4, SMYD5, SNAI1, SNAI2, SNAP23, SNAP25, SNAP29, SNAPC1, SNAPC2, SNAPC3, SNAPC4,
SNAPC5, SNAPIN, SNCA, SND1, SNF8, SNN, SNRK, SNRNP200, SNRNP27, SNRNP40, SNRNP48, SNRNP70, SNRPA, SNRPA1, SNRPB, SNRPB2, SNRPC, SNRPD1, SNRPD2, SNRPD3, SNRPE, SNRPF, SNRPG, SNTG2, SNW1,
SNX1, SNX10, SNX11, SNX13, SNX14, SNX15, SNX16, SNX17, SNX18, SNX19, SNX2, SNX21, SNX22, SNX25, SNX27, SNX29, SNX3, SNX30, SNX32, SNX33, SNX4, SNX5, SNX6, SNX7, SNX8,
SNX9, SOAT1, SOBP, SOCS1, SOCS3, SOCS4, SOCS5, SOD1, SOHLH2, SON, SORBS1, SORD, SORL1, SORT1, SOS1, SOS2, SOWAHC, SOX12, SOX17, SOX2, SOX5, SOX7, SOX9, SP1, SP140L,
SP2, SP3, SP4, SP8, SPA17, SPAAR, SPACA5, SPACA9, SPAG1, SPAG16, SPAG17, SPAG4, SPAG5, SPAG7, SPAG9, SPARC, SPAST, SPATA1, SPATA17, SPATA2, SPATA20, SPATA24, SPATA2L, SPATA33, SPATA4,
SPATA6, SPATS2, SPC24, SPCS2, SPCS3, SPDL1, SPECC1L, SPEF1, SPEF2, SPEN, SPESP1, SPG11, SPG7, SPHK2, SPICE1, SPIDR, SPIN1, SPIN2B, SPIN3, SPIN4, SPINDOC, SPIRE1, SPIRE2, SPMAP2, SPMAP2L,
SPMIP3, SPMIP4, SPNS1, SPOP, SPOPL, SPOUT1, SPPL2A, SPPL2B, SPPL3, SPR, SPRED1, SPRED2, SPRED3, SPRING, SPRY2, SPRYD3, SPRYD4, SPSB1, SPSB2, SPTAN1, SPTB, SPTBN1, SPTBN4, SPTLC1, SPTLC2,
SPTSSA, SPTY2D1, SQLE, SQSTM1, SRA1, SRCAP, SRCIN1, SRD5A1, SRD5A3, SREBF1, SREBF2, SREK1IP1, SRF, SRFBP1, SRGAP1, SRGAP3, SRI, SRM, SRP14, SRP19, SRP68, SRP72, SRP9, SRPK1, SRPRA,
SRPRB, SRR, SRRD, SRRM2, SRRM4, SRRM5, SRRT, SRSF1, SRSF10, SRSF11, SRSF2, SRSF3, SRSF4, SRSF5, SRSF6, SRSF7, SRSF8, SRSF9, SRXN1, SS18, SS18L1, SS18L2, SSBP1, SSBP2, SSBP3,
SSBP4, SSC4D, SSH1, SSH2, SSNA1, SSR2, SSR3, SSRP1, SSTR2, SSU72, SSX2IP, ST13, ST20, ST3GAL1, ST3GAL2, ST3GAL3, ST3GAL4, ST3GAL6, ST6GALNAC2, ST6GALNAC3, ST6GALNAC4, STAC, STAG1, STAG3, STAM,
STAM2, STAMBP, STAP2, STARD10, STARD3, STARD3NL, STARD4, STARD5, STARD6, STARD7, STARD8, STARD9, STAT1, STAT2, STAT3, STAT5A, STAT5B, STAU1, STAU2, STEAP3, STEEP1, STIL, STIM2, STK11IP, STK16,
STK17A, STK17B, STK25, STK3, STK32A, STK32C, STK33, STK36, STK38, STK38L, STK4, STK40, STKLD1, STMN3, STMP1, STN1, STOM, STOML2, STON2, STOX1, STPG2, STRADA, STRADB, STRAP, STRIP2,
STRN, STRN3, STT3A, STT3B, STUB1, STX10, STX11, STX12, STX16, STX16-NPEPL1, STX17, STX18, STX1A, STX2, STX5, STX6, STX7, STX8, STXBP1, STXBP3, STXBP4, STXBP5, STXBP5L, STYK1, STYX,
STYXL1, SUB1, SUCLA2, SUCLG2, SUCO, SUDS3, SUFU, SUGCT, SUGP1, SUGP2, SUGT1, SULT6B1, SUMF1, SUMF2, SUMO1, SUMO2, SUMO3, SUN1, SUN2, SUOX, SUPT16H, SUPT20H, SUPT5H, SUPT6H, SUPT7L,
SUPV3L1, SURF1, SURF2, SURF4, SURF6, SUSD5, SUSD6, SUV39H2, SV2A, SV2B, SVBP, SWAP70, SWI5, SWSAP1, SWT1, SYAP1, SYBU, SYCE2, SYCE3, SYCP1, SYCP2, SYDE1, SYDE2, SYF2, SYMPK,
SYN1, SYN2, SYNCRIP, SYNGR3, SYNGR4, SYNJ1, SYNJ2, SYNJ2BP, SYNJ2BP-COX16, SYP, SYPL1, SYS1, SYS1-DBNDD2, SYSRN, SYT1, SYT14, SYT3, SYT8, SYTL2, SYTL4, SYVN1, SZRD1, SZT2, TAB1, TAB2,
TACC3, TACO1, TACR1, TADA1, TADA2B, TADA3, TAF1, TAF11, TAF12, TAF13, TAF1A, TAF1B, TAF1C, TAF1D, TAF2, TAF3, TAF4, TAF5, TAF5L, TAF6, TAF6L, TAF7, TAF8, TAF9B, TAFA2,
TAFAZZIN, TAGLN2, TALDO1, TANC1, TANGO2, TANGO6, TANK, TAOK1, TAOK2, TAOK3, TAPBPL, TAPT1, TARBP1, TARBP2, TARDBP, TARS1, TARS2, TARS3, TAS1R1, TAS2R14, TASOR, TASOR2, TASP1, TATDN1, TATDN3,
TAX1BP3, TBATA, TBC1D10B, TBC1D10C, TBC1D12, TBC1D13, TBC1D14, TBC1D15, TBC1D16, TBC1D17, TBC1D19, TBC1D2, TBC1D20, TBC1D22A, TBC1D22B, TBC1D23, TBC1D24, TBC1D30, TBC1D31, TBC1D32, TBC1D4, TBC1D5, TBC1D7, TBC1D8, TBC1D9,
TBC1D9B, TBCC, TBCCD1, TBCD, TBCE, TBCEL, TBCK, TBK1, TBL2, TBL3, TBP, TBPL1, TBX3, TBX6, TCAF1, TCAIM, TCEA1, TCEA3, TCEANC2, TCERG1, TCERG1L, TCF12, TCF19, TCF20, TCF25,
TCF3, TCF4, TCF7L1, TCHP, TCIRG1, TCOF1, TCP1, TCP11, TCP11L1, TCTA, TCTN1, TCTN2, TDG, TDP1, TDP2, TDRD3, TDRD7, TEAD1, TEAD3, TEAD4, TECPR1, TECPR2, TEDC1, TEDC2, TEFM,
TEKTIP1, TELO2, TEN1, TENM3, TENM4, TENT2, TENT4A, TENT4B, TENT5A, TENT5B, TENT5C, TENT5D, TEP1, TEPSIN, TERF1, TERF2, TERF2IP, TESK1, TESK2, TESMIN, TET1, TET3, TEX10, TEX14, TEX19,
TEX2, TEX22, TEX261, TEX30, TEX38, TEX52, TEX9, TFAM, TFAP2A, TFAP2E, TFAP4, TFB1M, TFB2M, TFCP2, TFDP1, TFDP2, TFG, TFIP11, TFRC, TGDS, TGFA, TGFB1, TGFB2, TGFB3, TGFBR3L,
TGFBRAP1, TGIF2, TGIF2-RAB5IF, TGM2, TGOLN2, TGS1, THADA, THAP1, THAP10, THAP11, THAP12, THAP4, THAP5, THAP7, THAP8, THAP9, THBS1, THBS3, THBS4, THEM4, THEM6, THG1L, THNSL1, THNSL2, THOC1,
THOC2, THOC3, THOC5, THOC6, THOP1, THRAP3, THSD7A, THSD7B, THSD8, THTPA, THUMPD1, THUMPD2, THUMPD3, THYN1, TIA1, TIAL1, TICAM1, TICAM2, TICRR, TIFA, TIGD1, TIGD2, TIGD3, TIGD4, TIGD6,
TIGD7, TIMCC, TIMELESS, TIMM10, TIMM10B, TIMM13, TIMM17A, TIMM17B, TIMM21, TIMM22, TIMM23B, TIMM29, TIMM44, TIMM50, TIMM8A, TIMM8B, TIMM9, TIMMDC1, TIMP1, TIMP2, TIMP3, TINAGL1, TINF2, TIPE1, TIPIN,
TIPRL, TJAP1, TJP1, TJP2, TK1, TK2, TKFC, TKT, TLCD1, TLCD3B, TLCD4, TLCD4-RWDD3, TLE1, TLE3, TLE6, TLN1, TLN2, TLNRD1, TM2D1, TM2D2, TM2D3, TM4SF1, TM4SF19, TM7SF3, TM9SF1,
TM9SF2, TM9SF3, TM9SF4, TMA16, TMA7, TMBIM1, TMBIM4, TMBIM6, TMC7, TMC8, TMCC1, TMCC2, TMCO1, TMCO6, TMED1, TMED10, TMED2, TMED3, TMED4, TMED5, TMED7, TMED8, TMED9, TMEM106B, TMEM106C,
TMEM107, TMEM109, TMEM11, TMEM114, TMEM115, TMEM116, TMEM117, TMEM120A, TMEM120B, TMEM126A, TMEM126B, TMEM127, TMEM128, TMEM129, TMEM131, TMEM131L, TMEM132A, TMEM132E, TMEM134, TMEM135, TMEM138, TMEM141, TMEM143, TMEM147, TMEM14A,
TMEM14B, TMEM14C, TMEM158, TMEM160, TMEM161A, TMEM161B, TMEM164, TMEM165, TMEM167A, TMEM167B, TMEM168, TMEM169, TMEM170B, TMEM175, TMEM177, TMEM179B, TMEM18, TMEM181, TMEM182, TMEM183A, TMEM184C, TMEM185B, TMEM186, TMEM187, TMEM196,
TMEM198, TMEM200A, TMEM200B, TMEM200C, TMEM201, TMEM203, TMEM208, TMEM209, TMEM214, TMEM215, TMEM217, TMEM218, TMEM222, TMEM223, TMEM230, TMEM231, TMEM232, TMEM234, TMEM237, TMEM238, TMEM242, TMEM243, TMEM245, TMEM248, TMEM25,
TMEM250, TMEM253, TMEM254, TMEM256, TMEM256-PLSCR3, TMEM258, TMEM259, TMEM263, TMEM265, TMEM267, TMEM268, TMEM272, TMEM273, TMEM33, TMEM35B, TMEM38A, TMEM38B, TMEM39A, TMEM41A, TMEM41B, TMEM43, TMEM44, TMEM45A, TMEM53, TMEM54,
TMEM59, TMEM60, TMEM63A, TMEM64, TMEM65, TMEM67, TMEM68, TMEM69, TMEM70, TMEM71, TMEM74, TMEM79, TMEM80, TMEM87A, TMEM87B, TMEM8B, TMEM97, TMEM98, TMEM9B, TMF1, TMIE, TMOD3, TMPO, TMPPE, TMSB10,
TMSB4X, TMTC2, TMTC3, TMTC4, TMUB2, TMX1, TMX2, TMX3, TMX4, TNC, TNFAIP1, TNFAIP2, TNFAIP3, TNFAIP8, TNFRSF10B, TNFRSF11B, TNFRSF1A, TNFRSF21, TNFSF9, TNIK, TNIP2, TNKS, TNKS2, TNNC1, TNNC2,
TNNI3K, TNPO1, TNPO3, TNRC18, TNRC6B, TNRC6C, TNS2, TOB2, TOE1, TOGARAM1, TOLLIP, TOMM20, TOMM20L, TOMM22, TOMM34, TOMM40, TOMM40L, TOMM5, TOMM6, TOMM7, TOMM70, TONSL, TOP1, TOP2A, TOP2B,
TOP3A, TOP3B, TOP6BL, TOPAZ1, TOPBP1, TOPORS, TOR1A, TOR1AIP1, TOR1AIP2, TOR1B, TOR2A, TOR3A, TOR4A, TOX, TOX2, TOX4, TP53, TP53BP1, TP53BP2, TP53INP1, TP53RK, TP73, TPBG, TPBGL, TPCN2,
TPD52L2, TPGS1, TPGS2, TPI1, TPK1, TPM1, TPM2, TPMT, TPP2, TPPP, TPR, TPRA1, TPRG1, TPRG1L, TPRKB, TPRN, TPST1, TPT1, TPX2, TRA2A, TRA2B, TRABD, TRABD2A, TRABD2B, TRADD,
TRAF4, TRAF5, TRAF6, TRAF7, TRAFD1, TRAIP, TRAK1, TRAK2, TRAM1, TRAM1L1, TRAM2, TRAP1, TRAPPC1, TRAPPC10, TRAPPC11, TRAPPC12, TRAPPC13, TRAPPC14, TRAPPC2, TRAPPC2B, TRAPPC3, TRAPPC4, TRAPPC5, TRAPPC6A, TRAPPC6B,
TRAPPC9, TRAV18, TRDMT1, TRERF1, TREX1, TREX2, TRGV1, TRIAP1, TRIB1, TRIB2, TRIB3, TRIM11, TRIM14, TRIM21, TRIM23, TRIM24, TRIM25, TRIM26, TRIM27, TRIM28, TRIM32, TRIM33, TRIM35, TRIM37, TRIM4,
TRIM41, TRIM44, TRIM45, TRIM46, TRIM47, TRIM52, TRIM56, TRIM58, TRIM6, TRIM6-TRIM34, TRIM62, TRIM65, TRIM66, TRIM68, TRIM7, TRIM8, TRIO, TRIP10, TRIP13, TRIP4, TRIP6, TRIR, TRIT1, TRMO, TRMT1,
TRMT10A, TRMT10B, TRMT10C, TRMT11, TRMT112, TRMT13, TRMT1L, TRMT2A, TRMT2B, TRMT5, TRMT6, TRMT61A, TRMT61B, TRMU, TRNAU1AP, TRNP1, TRNT1, TROAP, TRPC1, TRPC3, TRPC4, TRPC4AP, TRPM7, TRPT1, TRUB1,
TRUB2, TSACC, TSC1, TSC22D1, TSC22D2, TSC22D4, TSEN15, TSEN2, TSEN54, TSFM, TSG101, TSGA10, TSHZ1, TSHZ2, TSHZ3, TSLIG1, TSLIG2, TSLIG3A, TSLIG3B, TSLIG3C, TSN, TSNARE1, TSNAX, TSNAX-DISC1, TSNAXIP1,
TSPAN10, TSPAN16, TSPAN17, TSPAN3, TSPAN4, TSPAN5, TSPAN9, TSPO, TSPYL1, TSPYL2, TSPYL4, TSPYL5, TSR1, TSR2, TSR3, TSSC4, TSSK1B, TSSK2, TSSK6, TSTD1, TSTD2, TTBK2, TTC1, TTC12, TTC13,
TTC14, TTC16, TTC17, TTC21A, TTC21B, TTC23, TTC27, TTC29, TTC3, TTC31, TTC32, TTC33, TTC38, TTC39B, TTC4, TTC5, TTC6, TTC7A, TTC8, TTC9, TTC9B, TTC9C, TTF1, TTF2, TTI1,
TTI2, TTK, TTL, TTLL1, TTLL12, TTLL13, TTLL4, TTLL6, TTLL9, TTPA, TTPAL, TTYH2, TUBA1A, TUBA1B, TUBA1C, TUBA3C, TUBA4A, TUBB2A, TUBB2B, TUBB3, TUBB4B, TUBB6, TUBD1, TUBG1, TUBG2,
TUBGCP2, TUBGCP3, TUBGCP4, TUBGCP6, TUFM, TUFT1, TULP2, TULP3, TULP4, TUSC1, TUSC2, TUT1, TUT4, TUT7, TVP23B, TWF1, TWF2, TWNK, TWSG1, TXLNA, TXN, TXN2, TXNDC11, TXNDC12, TXNDC15,
TXNDC16, TXNDC17, TXNDC5, TXNDC9, TXNIP, TXNL1, TXNL4A, TXNRD1, TXNRD2, TYK2, TYMS, TYSND1, TYW1, TYW2, TYW3, TYW5, TZMP1, U2AF1L4, U2AF2, U2SURP, UACA, UAP1, UBA1, UBA2, UBA3,
UBA52, UBA6, UBAC1, UBAC2, UBALD1, UBAP1, UBAP2, UBAP2L, UBASH3B, UBB, UBC, UBE2A, UBE2B, UBE2C, UBE2D1, UBE2D2, UBE2D3, UBE2D4, UBE2E1, UBE2E2, UBE2F, UBE2F-SCLY, UBE2G1, UBE2G2, UBE2H,
UBE2I, UBE2J1, UBE2J2, UBE2K, UBE2L5, UBE2L6, UBE2M, UBE2N, UBE2O, UBE2Q1, UBE2Q2, UBE2R2, UBE2S, UBE2T, UBE2V1, UBE2V2, UBE2W, UBE2Z, UBE3A, UBE3B, UBE3C, UBE3D, UBE4A, UBE4B, UBFD1,
UBIAD1, UBL3, UBL5, UBL7, UBLCP1, UBN1, UBOX5, UBP1, UBQLN1, UBQLN2, UBQLN4, UBR1, UBR2, UBR3, UBR4, UBR5, UBTD1, UBTD2, UBTF, UBXN1, UBXN2A, UBXN2B, UBXN6, UBXN7, UBXN8,
UCHL3, UCK1, UCK2, UCKL1, UCN2, UCP2, UEVLD, UFD1, UFL1, UFM1, UFSP1, UFSP2, UGCG, UGDH, UGGT1, UGGT2, UGP2, UHMK1, UHRF2, UIMC1, ULBP2, ULBP3, ULK1, ULK3, ULK4,
UMAD1, UMPS, UNC119, UNC119B, UNC13B, UNC13D, UNC45A, UNC50, UNC5B, UNC5C, UNC80, UNG, UNK, UNKL, UPF1, UPF2, UPF3A, UPP1, UPP2, UPRT, UQCC1, UQCC2, UQCC3, UQCC4, UQCC5,
UQCC6, UQCR10, UQCR11, UQCRB, UQCRC2, UQCRH, UQCRQ, URB1, URB2, URGCP, URGCP-MRPS24, URI1, URM1, UROD, UROS, USE1, USF1, USF2, USF3, USH1G, USO1, USP1, USP10, USP11, USP12,
USP13, USP14, USP15, USP16, USP18, USP19, USP21, USP22, USP24, USP25, USP27X, USP28, USP3, USP30, USP31, USP33, USP34, USP35, USP36, USP37, USP38, USP39, USP40, USP42, USP46,
USP47, USP48, USP49, USP5, USP51, USP53, USP54, USP6NL, USP8, USP9X, USPL1, UST, UTP11, UTP15, UTP18, UTP20, UTP23, UTP25, UTP3, UTP4, UTP6, UTRN, UTS2B, UVRAG, UVSSA,
UXS1, UXT, VAC14, VAMP1, VAMP2, VAMP3, VAMP4, VAMP8, VANGL1, VANGL2, VAPA, VAPB, VARS1, VARS2, VASH1, VASH2, VASP, VAT1L, VAV2, VAX2, VCF2, VCPIP1, VCPKMT, VDAC1, VDAC2,
VDAC3, VEGFA, VEGFB, VEGFC, VEZF1, VEZT, VGF, VGLL3, VGLL4, VHL, VIM, VIPAS39, VIRMA, VKORC1L1, VLDLR, VMA12, VMA22, VMAC, VMP1, VPS11, VPS13A, VPS13B, VPS13C, VPS13D, VPS16,
VPS18, VPS25, VPS26A, VPS26B, VPS26C, VPS28, VPS29, VPS33A, VPS33B, VPS35, VPS35L, VPS36, VPS37A, VPS37B, VPS37C, VPS37D, VPS39, VPS45, VPS4A, VPS4B, VPS50, VPS51, VPS53, VPS54, VPS72,
VPS8, VPS9D1, VRK1, VRK3, VRTN, VSIG10, VSIG10L, VSTM2A, VTA1, VTI1A, VTI1B, VWA5A, VWA5B2, VWA8, VWCE, VWDE, WAC, WAPL, WARS1, WARS2, WAS, WASF1, WASF2, WASF3, WASHC5,
WASL, WBP1, WBP11, WBP1L, WBP2NL, WBP4, WDCP, WDFY1, WDFY2, WDFY3, WDHD1, WDR1, WDR11, WDR12, WDR18, WDR19, WDR20, WDR24, WDR25, WDR27, WDR3, WDR31, WDR33, WDR35, WDR36,
WDR37, WDR4, WDR41, WDR43, WDR45, WDR45B, WDR47, WDR48, WDR5, WDR53, WDR54, WDR55, WDR5B, WDR6, WDR62, WDR7, WDR73, WDR74, WDR75, WDR76, WDR77, WDR82, WDR87, WDR89, WDR90,
WDR91, WDR93, WDSUB1, WDTC1, WEE1, WFDC12, WFDC3, WHAMM, WIF1, WIPF1, WIPF2, WIPI2, WNK1, WNT10B, WNT2, WNT2B, WNT4, WNT5B, WNT7B, WRAP53, WRN, WRNIP1, WSB1, WSB2, WT1,
WTIP, WWC1, WWC2, WWC3, WWOX, WWP1, WWP2, XAB2, XAGE2, XAGE5, XBP1, XKR4, XKR5, XKR6, XKR7, XKR9, XPA, XPC, XPNPEP1, XPNPEP3, XPO1, XPO4, XPO5, XPO6, XPO7,
XPOT, XPR1, XRCC1, XRCC2, XRCC3, XRCC4, XRCC6, XRN1, XRN2, XRRA1, XTBD1, XXYLT1, XYLB, XYLT2, YAE1, YAF2, YAP1, YARS1, YARS2, YBEY, YBX1, YBX3, YDJC, YEATS2, YEATS4,
YES1, YIF1A, YIPF1, YIPF2, YIPF3, YIPF4, YIPF5, YIPF7, YJU2, YJU2B, YKT6, YLPM1, YME1L1, YOD1, YPEL1, YPEL2, YPEL5, YRDC, YTHDC2, YTHDF1, YTHDF2, YTHDF3, YWHAB, YWHAE, YWHAG,
YWHAH, YWHAQ, YY1, YY1AP1, ZAR1L, ZBED11, ZBED4, ZBED5, ZBED6, ZBED8, ZBED8L, ZBTB1, ZBTB14, ZBTB17, ZBTB18, ZBTB2, ZBTB20, ZBTB21, ZBTB24, ZBTB25, ZBTB26, ZBTB3, ZBTB32, ZBTB34, ZBTB35,
ZBTB37, ZBTB39, ZBTB4, ZBTB40, ZBTB41, ZBTB42, ZBTB43, ZBTB44, ZBTB46, ZBTB47, ZBTB48, ZBTB49, ZBTB5, ZBTB6, ZBTB7A, ZBTB7B, ZC2HC1A, ZC2HC1C, ZC3H10, ZC3H11A, ZC3H11D, ZC3H12A, ZC3H12C, ZC3H13, ZC3H14,
ZC3H15, ZC3H18, ZC3H4, ZC3H6, ZC3H7A, ZC3H7B, ZC3H8, ZC3HAV1, ZC3HAV1L, ZC3HC1, ZC4H2, ZCCHC10, ZCCHC14, ZCCHC17, ZCCHC2, ZCCHC24, ZCCHC4, ZCCHC7, ZCCHC8, ZCCHC9, ZCRB1, ZCWPW1, ZCWPW2, ZDBF2, ZDHHC12,
ZDHHC13, ZDHHC14, ZDHHC15, ZDHHC16, ZDHHC17, ZDHHC18, ZDHHC2, ZDHHC20, ZDHHC21, ZDHHC23, ZDHHC24, ZDHHC3, ZDHHC4, ZDHHC5, ZDHHC6, ZDHHC7, ZDHHC9, ZEB1, ZER1, ZFAND1, ZFAND2A, ZFAND3, ZFAND4, ZFAND5, ZFAND6,
ZFAT, ZFHX2, ZFHX4, ZFP1, ZFP14, ZFP3, ZFP36, ZFP36L1, ZFP36L2, ZFP37, ZFP41, ZFP62, ZFP69, ZFP69B, ZFP82, ZFP90, ZFP91, ZFP91-CNTF, ZFPL1, ZFPM2, ZFR, ZFTA, ZFTRAF1, ZFYVE1, ZFYVE16,
ZFYVE19, ZFYVE21, ZFYVE26, ZFYVE27, ZFYVE9, ZGRF1, ZHX1, ZHX1-C8orf76, ZHX2, ZHX3, ZIK1, ZKSCAN1, ZKSCAN2, ZKSCAN3, ZKSCAN4, ZKSCAN5, ZKSCAN7, ZKSCAN8, ZMAT1, ZMAT3, ZMAT4, ZMAT5, ZMIZ1, ZMIZ2, ZMPSTE24,
ZMYM2, ZMYM4, ZMYM5, ZMYM6, ZMYND12, ZMYND19, ZMYND8, ZNF10, ZNF106, ZNF112, ZNF117, ZNF12, ZNF121, ZNF132, ZNF133, ZNF134, ZNF135, ZNF136, ZNF138, ZNF141, ZNF142, ZNF143, ZNF146, ZNF148, ZNF155,
ZNF16, ZNF160, ZNF165, ZNF169, ZNF17, ZNF174, ZNF175, ZNF18, ZNF180, ZNF181, ZNF182, ZNF184, ZNF189, ZNF195, ZNF197, ZNF2, ZNF202, ZNF205, ZNF207, ZNF212, ZNF214, ZNF215, ZNF217, ZNF221, ZNF222,
ZNF223, ZNF224, ZNF226, ZNF227, ZNF23, ZNF230, ZNF234, ZNF235, ZNF236, ZNF239, ZNF248, ZNF25, ZNF250, ZNF256, ZNF26, ZNF260, ZNF263, ZNF264, ZNF266, ZNF267, ZNF268, ZNF274, ZNF275, ZNF276, ZNF277,
ZNF280D, ZNF281, ZNF282, ZNF283, ZNF284, ZNF296, ZNF30, ZNF302, ZNF304, ZNF311, ZNF316, ZNF317, ZNF318, ZNF319, ZNF32, ZNF320, ZNF321P, ZNF322, ZNF324, ZNF324B, ZNF326, ZNF329, ZNF331, ZNF333, ZNF334,
ZNF335, ZNF337, ZNF33A, ZNF33B, ZNF34, ZNF341, ZNF343, ZNF346, ZNF35, ZNF350, ZNF354A, ZNF354B, ZNF354C, ZNF365, ZNF367, ZNF37A, ZNF383, ZNF384, ZNF385B, ZNF394, ZNF395, ZNF397, ZNF398, ZNF404, ZNF407,
ZNF408, ZNF41, ZNF410, ZNF414, ZNF419, ZNF420, ZNF425, ZNF426, ZNF428, ZNF432, ZNF433, ZNF438, ZNF439, ZNF440, ZNF441, ZNF442, ZNF445, ZNF449, ZNF45, ZNF451, ZNF460, ZNF461, ZNF462, ZNF470, ZNF471,
ZNF473, ZNF48, ZNF480, ZNF485, ZNF487, ZNF488, ZNF490, ZNF496, ZNF497, ZNF500, ZNF501, ZNF502, ZNF503, ZNF507, ZNF510, ZNF511, ZNF511-PRAP1, ZNF512, ZNF514, ZNF517, ZNF518A, ZNF518B, ZNF521, ZNF524, ZNF525,
ZNF526, ZNF527, ZNF528, ZNF529, ZNF530, ZNF536, ZNF540, ZNF543, ZNF544, ZNF547, ZNF548, ZNF549, ZNF550, ZNF551, ZNF552, ZNF554, ZNF555, ZNF557, ZNF558, ZNF561, ZNF562, ZNF564, ZNF566, ZNF567, ZNF568,
ZNF569, ZNF57, ZNF570, ZNF571, ZNF572, ZNF576, ZNF579, ZNF580, ZNF581, ZNF582, ZNF584, ZNF585A, ZNF585B, ZNF586, ZNF587B, ZNF589, ZNF592, ZNF593, ZNF594, ZNF597, ZNF598, ZNF599, ZNF600, ZNF605, ZNF609,
ZNF610, ZNF613, ZNF615, ZNF616, ZNF618, ZNF619, ZNF620, ZNF621, ZNF622, ZNF623, ZNF624, ZNF625, ZNF625-ZNF20, ZNF627, ZNF628, ZNF629, ZNF630, ZNF638, ZNF639, ZNF644, ZNF646, ZNF652, ZNF653, ZNF654, ZNF655,
ZNF665, ZNF667, ZNF668, ZNF669, ZNF670, ZNF670-ZNF695, ZNF671, ZNF672, ZNF674, ZNF684, ZNF687, ZNF691, ZNF692, ZNF695, ZNF696, ZNF697, ZNF699, ZNF7, ZNF70, ZNF700, ZNF703, ZNF706, ZNF707, ZNF709, ZNF71,
ZNF713, ZNF721, ZNF74, ZNF740, ZNF747, ZNF749, ZNF75A, ZNF75D, ZNF764, ZNF766, ZNF768, ZNF77, ZNF770, ZNF771, ZNF772, ZNF773, ZNF774, ZNF775, ZNF778, ZNF780A, ZNF780B, ZNF782, ZNF783, ZNF784, ZNF785,
ZNF786, ZNF787, ZNF789, ZNF79, ZNF790, ZNF791, ZNF793, ZNF8, ZNF805, ZNF808, ZNF81, ZNF816, ZNF821, ZNF823, ZNF827, ZNF829, ZNF830, ZNF835, ZNF836, ZNF837, ZNF839, ZNF84, ZNF841, ZNF843, ZNF846,
ZNF850, ZNF852, ZNF853, ZNF860, ZNF865, ZNF875, ZNF878, ZNF879, ZNF888, ZNF891, ZNF92, ZNFX1, ZNHIT1, ZNHIT2, ZNHIT6, ZNRD2, ZNRF2, ZNRF3, ZPR1, ZRANB2, ZRANB3, ZSCAN12, ZSCAN16, ZSCAN2, ZSCAN20,
ZSCAN21, ZSCAN22, ZSCAN23, ZSCAN25, ZSCAN26, ZSCAN29, ZSCAN30, ZSCAN31, ZSCAN32, ZSCAN4, ZSCAN5A, ZSCAN9, ZSWIM1, ZSWIM2, ZSWIM3, ZSWIM6, ZSWIM7, ZSWIM8, ZSWIM9, ZUP1, ZW10, ZWILCH, ZWINT, ZXDC, ZYG11B,
ZYX, ZZEF1, ZZZ3
